Organism: Drosophila melanogaster
Source: FlyEnrichr library GO Biological Process 2018
Set type: genes annotated to a Gene Ontology biological process

Genes (17):
- Buffy (buffy)
- Cdk5 (Cyclin-dependent kinase 5)
- Cdk5alpha (Cdk5 activator-like protein)
- Coa8 (Cytochrome c oxidase assembly factor 8)
- Debcl (Death executioner Bcl-2)
- Dp (DP transcription factor)
- grim (grim)
- hid (head involution defective)
- lok (loki)
- Mekk1 (Mekk1)
- Msh6 (Msh6)
- nbs (nbs)
- ninaA (neither inactivation nor afterpotential A)
- p53 (p53)
- Rbf (Retinoblastoma-family protein)
- rpr (reaper)
- XNP (XNP)

Set: intrinsic apoptotic signaling pathway (GO:0097193)
